# negative regulation of dendrite morphogenesis

Organism: Rattus norvegicus
Source: Gene Ontology annotations
Aspect: biological process
Evidence codes: IEA electronic annotation; IMP mutant phenotype; ISO sequence orthology; ISS sequence or structural similarity; NAS non-traceable author statement

Any process that stops, prevents, or reduces the frequency, rate or extent of dendrite morphogenesis.

Genes annotated directly (8):
- Trpc6 (transient receptor potential cation channel, subfamily C, member 6): involved in, IMP PMID:22764246
- Id1 (inhibitor of DNA binding 1): involved in, IMP PMID:19167333
- Dpysl5 (dihydropyrimidinase-like 5): involved in, IEA; ISO
- Rapgef2 (Rap guanine nucleotide exchange factor 2): involved in, ISS; ISO
- Gsk3b (glycogen synthase kinase 3 beta): involved in, IMP PMID:17182785
- Trpc5 (transient receptor potential cation channel, subfamily C, member 5): involved in, IMP PMID:22764246
- Gorasp1 (golgi reassembly stacking protein 1): involved in, IMP (occurs in cerebellar granule cell) PMID:21572988; ISO
- Mt3 (metallothionein 3): involved in, NAS PMID:12460603

Genes annotated directly: acts upstream of or within, ISO (5):
Cit, Nfatc4, Ppp3ca, Tlx2, Ywhah

Identifier: GO:0050774
Synonyms: down regulation of dendrite morphogenesis; down-regulation of dendrite morphogenesis; downregulation of dendrite morphogenesis
Parent terms: is a negative regulation of cell projection organization; is a regulation of dendrite morphogenesis; is a negative regulation of neurogenesis
Regulates: negatively regulates dendrite morphogenesis
